GO term: regulation of lamellipodium organization
Species: Bos taurus
Database: Gene Ontology annotations
Description: Any process that modulates the frequency, rate or extent of lamellipodium organization.
Identifier: GO:1902743
Parent terms: is a regulation of plasma membrane bounded cell projection organization
Regulates: regulates lamellipodium organization
Child terms with annotated genes: regulation of lamellipodium assembly (19); negative regulation of lamellipodium organization (3); positive regulation of lamellipodium organization (16); regulation of lamellipodium morphogenesis (7)
Aspect: biological process
Evidence codes: IEA electronic annotation

Genes annotated directly (2):
- LIMA1 (LIM domain and actin binding 1): involved in, IEA
- RAB40B (RAB40B, member RAS oncogene family): involved in, IEA

Further genes annotated to more specific terms (26):
ACTR3 ARPIN RREB1 AVIL PLCE1 WAS CORO1B SRC HRG ARPC2 FER RAC2 NCKAP1 RAC1 WASF2 MSTN KANK1 TWF2 CYFIP1 CD44 VIL1 TWF1 ACTR2 WNT1 PIK3CA
DMTN
